# NCI-H292

Organism: Homo sapiens
Source: Harmonizome dataset Sanger Dependency Map Cancer Cell Line Proteomics
Set type: cell line
Association: gene-cell line associations by differential expression of genes across cell lines
Measurement: protein expression by mass spectrometry

cell line derived from Other Solid Cancers Metastasis (Cell Model Passports, SIDM00493)

Higher abundance (99):
SLC9D1 CPSF7 SUMF1 WWOX CREG1 HRAS YEATS2 PNN CALCOCO1 UNG VAMP5 ARF6 AMER2 SETD2 SCAF11 MFGE8 USE1 KANK4 PDCD6 MUC5B HAUS6 RBM7 WDR46 PCDHB4 PHIP
HNRNPA2B1 SFPQ IGF1R ZNF787 NDUFS6 RSBN1L JADE2 ZCCHC8 ZFP91 PRIM2 OSBPL11 INTS12 MRPL45 ACP6 SP1 NCOA7 SP3 TMEM223 IRF6 PACSIN3 STOM SLC3A2 INSR SLC7A5 OTUD7B
XPO7 ATP6V1C1 TGM3 ZC3H18 NUMA1 MORC2 BRINP1 RBM15 GADD45GIP1 MRPL34 MT-ATP8 POLR3A POLR1D TTN DNAJC21 PCYT1B MRPL4 PLAA PTPRS CCDC12 TYK2 TPR SLC1A3 DCAF8 HSPB6
TWF2 NADK2 HNRNPLL COX7A2 MED15 ANKS6 COX5A KDM2A ABCB7 CDC73 ZNF740 CLPP COX6A1 BCAS2 HNRNPC USF1 PDE3A MRPL13 MRPL54 NDUFB2 SAFB2 AHCTF1 SRFBP1 GALK1

Lower abundance (99):
- ABHD12 (abhydrolase domain containing 12, lysophospholipase)
- ACSL4 (acyl-CoA synthetase long chain family member 4)
- ADAM1A (ADAM metallopeptidase domain 1A (pseudogene))
- AKAP8L (A-kinase anchoring protein 8 like)
- ANKRD13A (ankyrin repeat domain 13A)
- ARF5 (ARF GTPase 5)
- ARFGAP1 (ARF GTPase activating protein 1)
- ATAD3A (ATPase family AAA domain containing 3A)
- ATG3 (autophagy related 3)
- ATP6V1G1 (ATPase H+ transporting V1 subunit G1)
- ATRN (attractin)
- CAPZB (capping actin protein of muscle Z-line subunit beta)
- CARHSP1 (calcium regulated heat stable protein 1)
- CEP170 (centrosomal protein 170)
- COL6A3 (collagen type VI alpha 3 chain)
- COPS6 (COP9 signalosome subunit 6)
- CRKL (CRK like proto-oncogene, adaptor protein)
- CSNK1D (casein kinase 1 delta)
- DRG1 (developmentally regulated GTP binding protein 1)
- ELP3 (elongator acetyltransferase complex subunit 3)
- ENSA (endosulfine alpha)
- EXOC3 (exocyst complex component 3)
- EXOC7 (exocyst complex component 7)
- FAM3A (FAM3 metabolism regulating signaling molecule A)
- FAM91A1 (family with sequence similarity 91 member A1)
- FCRLA (Fc receptor like A)
- FNDC3B (fibronectin type III domain containing 3B)
- GNA13 (G protein subunit alpha 13)
- GNB1 (G protein subunit beta 1)
- GNL3L (G protein nucleolar 3 like)
- GOLT1B (golgi transport 1B)
- GTPBP1 (GTP binding protein 1)
- HCCS (holocytochrome c synthase)
- HPRT1 (hypoxanthine phosphoribosyltransferase 1)
- HSP90AB4P (heat shock protein 90 alpha family class B member 4, pseudogene)
- INPP5F (inositol polyphosphate-5-phosphatase F)
- ITFG1 (integrin alpha FG-GAP repeat containing 1)
- ITGA5 (integrin subunit alpha 5)
- KATNA1 (katanin catalytic subunit A1)
- KIAA0040 (KIAA0040)
- LIN28B (lin-28 RNA binding posttranscriptional regulator B)
- LOC100418640
- LOC105375484 (uncharacterized LOC105375484)
- LRRC57 (leucine rich repeat containing 57)
- LZIC (leucine zipper and CTNNBIP1 domain containing)
- MAP2K1 (mitogen-activated protein kinase kinase 1)
- MCAM (melanoma cell adhesion molecule)
- MLH1 (mutL homolog 1)
- MTMR14 (myotubularin related protein 14)
- NANS (N-acetylneuraminate synthase)
- NAPA (NSF attachment protein alpha)
- NCAPD3 (non-SMC condensin II complex subunit D3)
- NELFB (negative elongation factor complex member B)
- NMRK2 (nicotinamide riboside kinase 2)
- NOP9 (NOP9 nucleolar protein)
- NUDT9 (nudix hydrolase 9)
- PATL1 (PAT1 homolog 1, processing body mRNA decay factor)
- PDCL3 (phosducin like 3)
- PDK1 (pyruvate dehydrogenase kinase 1)
- PEA15 (proliferation and apoptosis adaptor protein 15)
- PFAS (phosphoribosylformylglycinamidine synthase)
- PITPNB (phosphatidylinositol transfer protein beta)
- PLD2 (phospholipase D2)
- PLSCR3 (phospholipid scramblase 3)
- PLTP (phospholipid transfer protein)
- PNPO (pyridoxamine 5'-phosphate oxidase)
- POLD3 (DNA polymerase delta 3, accessory subunit)
- PPME1 (protein phosphatase methylesterase 1)
- PRAF2 (PRA1 domain family member 2)
- PRKACA (protein kinase cAMP-activated catalytic subunit alpha)
- PROCR (protein C receptor)
- PXK (PX domain containing serine/threonine kinase like)
- RAB3GAP1 (RAB3 GTPase activating protein catalytic subunit 1)
- RFFL (ring finger and FYVE like domain containing E3 ubiquitin protein ligase)
- RNASEH2B (ribonuclease H2 subunit B)
- SEMA3B (semaphorin 3B)
- SH3BGRL3 (SH3 domain binding glutamate rich protein like 3)
- SMC5 (structural maintenance of chromosomes 5)
- SORD (sorbitol dehydrogenase)
- SPC25 (SPC25 component of NDC80 kinetochore complex)
- SPRYD7 (SPRY domain containing 7)
- SRSF4 (serine and arginine rich splicing factor 4)
- STX18 (syntaxin 18)
- SUMO2 (small ubiquitin like modifier 2)
- TACC1 (transforming acidic coiled-coil containing protein 1)
- TAF13 (TATA-box binding protein associated factor 13)
- TDRD5 (tudor domain containing 5)
- TMEM184C (transmembrane protein 184C)
- TOR2A (torsin family 2 member A)
- TRPV2 (transient receptor potential cation channel subfamily V member 2)
- TUBB4A (tubulin beta 4A class IVa)
- UBE2O (ubiquitin conjugating enzyme E2 O)
- UBXN7 (UBX domain protein 7)
- UGDH (UDP-glucose 6-dehydrogenase)
- USP47 (ubiquitin specific peptidase 47)
- WASL (WASP like actin nucleation promoting factor)
- WDR82 (WD repeat domain 82)
- XPO5 (exportin 5)
- YWHAH (tyrosine 3-monooxygenase/tryptophan 5-monooxygenase activation protein eta)

Link: https://cellmodelpassports.sanger.ac.uk/passports/SIDM00493
